Compound: PANTOPRAZOLE
Species: Homo sapiens
Database: Probes & Drugs

Targets (19):
- ABCB1 (ATP binding cassette subfamily B member 1): cellular pActivity 4.75
- ABCG2 (ATP binding cassette subfamily G member 2 (JR blood group)): biochemical pActivity 5.26; cellular pActivity 5.0
- ADRA1A (adrenoceptor alpha 1A): biochemical pActivity 4.97
- ALDH1A1 (aldehyde dehydrogenase 1 family member A1): biochemical pActivity 4.65
- ALOX15 (arachidonate 15-lipoxygenase): biochemical pActivity 4.6
- AR (androgen receptor): biochemical pActivity 5.14
- ATP4A (ATPase H+/K+ transporting subunit alpha): inhibitor; biochemical pActivity 6.0; drug target
- ATP4B (ATPase H+/K+ transporting subunit beta): inhibitor; biochemical pActivity 6.0; drug target
- CYP3A4 (cytochrome P450 family 3 subfamily A member 4): biochemical pActivity 4.4
- DDAH1 (dimethylarginine dimethylaminohydrolase 1): inhibitor; biochemical pActivity 4.2
- FASN (fatty acid synthase): biochemical pActivity 4.92
- HPGD (15-hydroxyprostaglandin dehydrogenase): biochemical pActivity 4.55
- IDO2 (indoleamine 2,3-dioxygenase 2): cellular pActivity 4.9
- KDM4E (lysine demethylase 4E): biochemical pActivity 4.45
- LMNA (lamin A/C): biochemical pActivity 5.9
- MAPT (microtubule associated protein tau): biochemical pActivity 4.57
- SLC22A2 (solute carrier family 22 member 2): cellular pActivity 5.82
- SLC47A1 (solute carrier family 47 member 1): cellular pActivity 4.96
- SLC47A2 (solute carrier family 47 member 2): cellular pActivity 4.37
